PMC6363629-12192 2018 954 MOESM5 ESM.xlsx-Meat-HS MAP3K14
Homo sapiens, Enrichr library Rummagene kinases

Study: PMC6363629
Set type: gene sets mined from supplementary tables of open-access papers
Resource: https://rummagene.com/

Genes (69):
ABL1, ACOX1, ADRA1B, AHCTF1, AKT1, CDC20, CDK14, COL1A2, COL3A1, CPSF7, CREB1, CREM, CSTF3, CTNNB1, DDX41, DHX37, DNAJC10, DPP4, EEF1A1, EEF1A1P5, EFTUD2, EPRS1, ESR1, FURIN, GAR1,
GNA11, GNAQ, GTPBP4, HDAC1, HGS, HSPA8, HSPD1, ITGB1, KRAS, KRR1, MAP2K5, MAPK1, MCM3, MYO5A, NFKB1, NSUN3, PES1, PIKFYVE, POLE3, POLR1A, POLR2C, PPARA, PRKX, PRKY, PRPF4,
PTBP1, RBX1, RRP1B, SEC61B, SF3B1, SRPK2, SRSF1, SRSF10, STAT3, SUMO2, TOP2A, UBE2L3, UBE2L5, UTP14A, UTP14C, WDR1, WDR31, XPO1, YTHDC2
